# AHCTF1 human tf ARCHS4 coexpression

Organism: Homo sapiens
Source: Enrichr library ARCHS4 TFs Coexp
Set type: genes whose expression correlates most with the named gene across public RNA-seq samples
Resource: http://amp.pharm.mssm.edu/archs4

Genes (299):
ACACA, ACIN1, ADAR, AFF4, AGFG1, AHNAK, AL109923.1, ALMS1, ANAPC1, ANLN, ANP32A, AP1G1, ARFGEF1, ARFGEF2, ARHGAP11A, ARHGAP19, ARHGAP35, ASCC3, ASPM, ASXL1, ASXL2, ATAD2, ATG2B, ATP11B, ATP13A3,
ATXN1L, BAZ1B, BAZ2A, BIRC6, BIVM-ERCC5, BLTP1, BLTP2, BUB1, CANX, CAPRIN1, CCNT1, CCT5, CDC27, CDK12, CDK5RAP2, CDR2, CEP192, CEP350, CHD1, CHD4, CHD8, CHML, CKAP5, CLPB, CLTC,
CNOT1, CSDE1, CSE1L, DDX17, DDX21, DDX3X, DDX42, DEPDC1, DHX15, DHX38, DHX9, DIAPH1, DICER1, DIDO1, DIP2B, DMXL1, DNAJC13, DYNC1H1, DYRK1A, ECPAS, EIF3A, EIF3B, EIF4B, EIF4G1, ELK4,
EP300, EPRS1, ERBIN, ESYT2, ETF1, EXO1, FANCI, FAT1, GATAD2A, GATD1, GCN1, GNA13, GSPT1, GTF3C1, HDGF, HDLBP, HEATR1, HECTD1, HIPK1, HIRA, HNRNPL, HNRNPU, HNRNPUL1, HSP90B1, HSPA9,
HSPD1, HTT, HUWE1, HYOU1, IARS1, IARS2, ICE1, IGF2R, INCENP, IPO5, IPO7, IQGAP1, ITPRID2, JMJD1C, KDM1A, KDM2A, KDM3B, KDM5C, KIF11, KIF14, KIF2C, KIF4A, KIFC1, KPNB1, KTN1,
LARP1, LARP4, LMAN1, LMNB1, LMNB2, LRBA, LRPPRC, LRRK2, LTN1, MACF1, MAN2A1, MAPK1, MARCKSL1P1, MCL1, MCM4, MCMBP, MED13, MED13L, MET, MEX3C, MGA, MKI67, MTFR1, MTMR12, MTOR,
MTPN, NAA50, NCAPD2, NCAPG2, NEMP1, NFAT5, NIPBL, NOLC1, NOP14, NOP9, NOTCH2, NR2C2, NSD1, NSD2, NSUN2, NUCKS1, NUFIP2, NUP188, NUP205, OPA1, OSBP, OSBPL8, OTULIN, OXSR1, PABPC1,
PABPC4, PANK3, PATL1, PCNX1, PDCD11, PDS5A, PHF3, PICALM, PIKFYVE, PIP5K1A, PKN2, PLCG2, POM121, PPP1R15B, PPP4R2, PPRC1, PRKDC, PRPF8, PRRC2A, PSME4, PTAR1, PTBP3, PTP4A2, PTPN11, PURB,
QSER1, RACGAP1, RAD21, RAD23B, RALGAPB, RANBP2, RBM12, RCC2, RCOR1, RESF1, RFWD3, RICTOR, RIF1, RLIM, RNF169, ROCK2, SACS, SCAF8, SEC16A, SELENOI, SENP3, SERBP1, SETX, SF3B3, SFPQ,
SLC38A1, SLC38A2, SLC6A6, SLK, SMARCC1, SMC4, SMCHD1, SMCR8, SMG1, SMG7, SNRNP200, SP1, SP3, SPAG5, SPOPL, SRPK1, SRSF1, SSRP1, STRN, SUPT16H, SUPT6H, SYNCRIP, TAOK1, TARS1, TASOR2,
TCF20, TFDP1, TM9SF3, TMPO, TNKS2, TNPO1, TOPBP1, TPR, TPX2, TRAPPC10, TRIP12, TRRAP, TUT7, UBA2, UBAP2L, UBE3C, UBP1, UBQLN1, UBR4, UBR5, UGGT1, UHMK1, URB1, URB2, USP24,
USP32, USP34, USP7, UTRN, VCL, VPS13A, VPS13D, WAPL, WDFY3, WDR26, WNK1, WWC2, XPO1, XPO5, XPO7, XPOT, YBX1, ZBED6, ZC3H11A, ZDHHC20, ZDHHC5, ZFC3H1, ZFP91, ZNF217
